GO term: retina vasculature development in camera-type eye
Species: Homo sapiens
Database: Gene Ontology annotations
Description: The process whose specific outcome is the progression of the vasculature of the retina over time, from its formation to the mature structure.
Identifier: GO:0061298
Synonyms: retinal vasculature development
Parent terms: is a vasculature development; part of retina development in camera-type eye
Child terms with annotated genes: retina vasculature morphogenesis in camera-type eye (5)
Aspect: biological process
Evidence codes: IEA electronic annotation; ISS sequence or structural similarity

Genes annotated directly: involved in, ISS; IEA (5):
PDGFRB, ACVRL1, BMPR2, ACVR2B, PDGFRA

Further genes annotated to more specific terms (5):
- COL4A1 (collagen type IV alpha 1 chain)
- CYP1B1 (cytochrome P450 family 1 subfamily B member 1)
- FZD4 (frizzled class receptor 4)
- LRP5 (LDL receptor related protein 5)
- NRP1 (neuropilin 1)
